GO term: nucleotide catabolic process
Species: Canis lupus familiaris
Database: Gene Ontology annotations
Description: The chemical reactions and pathways resulting in the breakdown of nucleotides, any nucleoside that is esterified with (ortho)phosphate or an oligophosphate at any hydroxyl group on the glycose moiety; may be mono-, di- or triphosphate; this definition includes cyclic-nucleotides (nucleoside cyclic phosphates).
Identifier: GO:0009166
Synonyms: nucleotide breakdown; nucleotide catabolism; nucleotide degradation
Parent terms: is a nucleotide metabolic process; is a nucleoside phosphate catabolic process
Child terms with annotated genes: purine nucleotide catabolic process (107); pyrimidine nucleotide catabolic process (11); deoxyribonucleoside triphosphate catabolic process (7); cyclic nucleotide catabolic process (11); ribonucleotide catabolic process (103); diadenosine polyphosphate catabolic process (4); pyridine nucleotide catabolic process (74); flavin adenine dinucleotide catabolic process (1)
Aspect: biological process
Evidence codes: IEA electronic annotation

Genes annotated directly (2):
- NT5E (5'-nucleotidase ecto): involved in, IEA
- UPP1 (uridine phosphorylase 1): involved in, IEA

Further genes annotated to more specific terms (119):
- A0A8I3MEA4
- A0A8I3MHN8
- A0A8I3MKR6
- A0A8I3ML02
- A0A8I3MN01
- A0A8I3MNX6
- A0A8I3N1E7
- A0A8I3N362
- A0A8I3N486
- A0A8I3N5H2
- A0A8I3N6A4
- A0A8I3NBV4
- A0A8I3NMM1
- A0A8I3NQC7
- A0A8I3NSX3
- A0A8I3P2H8
- A0A8I3P3Q2
- A0A8I3P4M1
- A0A8I3P6L0
- A0A8I3P771
- A0A8I3P8C1
- A0A8I3P8S6
- A0A8I3PG32
- A0A8I3PH64
- A0A8I3PHH5
- A0A8I3PS87
- A0A8I3PT58
- A0A8I3PZE8
- A0A8I3Q7R7
- A0A8I3QBL2
- A0A8I3QPR4
- A0A8I3RTT0
- A0A8I3RUK5
- A0A8I3RXP1
- A0A8I3S0H7
- A0A8I3S562
- A0A8I3S9R2
- ADA (adenosine deaminase)
- ADPGK (ADP dependent glucokinase)
- ALDOA (aldolase, fructose-bisphosphate A)
- ALDOB (aldolase, fructose-bisphosphate B)
- ALDOC (aldolase, fructose-bisphosphate C)
- BPGM (bisphosphoglycerate mutase)
- CNP (2',3'-cyclic nucleotide 3' phosphodiesterase)
- DCTPP1 (dCTP pyrophosphatase 1)
- DNPH1 (2'-deoxynucleoside 5'-phosphate N-hydrolase 1)
- DPYS (dihydropyrimidinase)
- DUT (deoxyuridine triphosphatase)
- ENO1 (enolase 1)
- ENO2 (enolase 2)
- ENO3 (enolase 3)
- ENO4 (enolase 4)
- ENTPD1 (ectonucleoside triphosphate diphosphohydrolase 1)
- ENTPD4 (ectonucleoside triphosphate diphosphohydrolase 4)
- ENTPD5 (ectonucleoside triphosphate diphosphohydrolase 5 (inactive))
- ENTPD6 (ectonucleoside triphosphate diphosphohydrolase 6)
- ENTPD7 (ectonucleoside triphosphate diphosphohydrolase 7)
- FHIT (fragile histidine triad diadenosine triphosphatase)
- GAPDH (glyceraldehyde-3-phosphate dehydrogenase)
- GAPDHS (glyceraldehyde-3-phosphate dehydrogenase, spermatogenic)
- GCK (glucokinase)
- GPI (glucose-6-phosphate isomerase)
- HK1 (hexokinase 1)
- HK2 (hexokinase 2)
- HK3 (hexokinase 3)
- HKDC1 (hexokinase domain containing 1)
- HPRT1 (hypoxanthine phosphoribosyltransferase 1)
- ITPA (inosine triphosphatase)
- LOC100683724 (glyceraldehyde-3-phosphate dehydrogenase-like)
- LOC100684571 (histidine triad nucleotide-binding protein 1-like)
- LOC100688969 (glyceraldehyde-3-phosphate dehydrogenase-like)
- LOC102151775 (glyceraldehyde-3-phosphate dehydrogenase-like)
- LOC102154094 (glyceraldehyde-3-phosphate dehydrogenase-like)
- LOC106558049 (glyceraldehyde-3-phosphate dehydrogenase-like)
- LOC106558132 (glyceraldehyde-3-phosphate dehydrogenase-like)
- LOC106559724 (cytosolic purine 5'-nucleotidase-like)
- LOC106560188 (glyceraldehyde-3-phosphate dehydrogenase-like)
- LOC119877479 (glyceraldehyde-3-phosphate dehydrogenase)
- LOC119879134 (diphosphoinositol polyphosphate phosphohydrolase 3-beta)
- LOC477441 (glyceraldehyde-3-phosphate dehydrogenase-like)
- LOC481849 (glyceraldehyde-3-phosphate dehydrogenase-like)
- NNMT (nicotinamide N-methyltransferase)
- NT5C (5', 3'-nucleotidase, cytosolic)
- NT5C1A (5'-nucleotidase, cytosolic IA)
- NT5C1B (5'-nucleotidase, cytosolic IB)
- NT5M (5',3'-nucleotidase, mitochondrial)
- NUDT12 (nudix hydrolase 12)
- NUDT15 (nudix hydrolase 15)
- NUDT17 (nudix hydrolase 17)
- NUDT18 (nudix hydrolase 18)
- NUDT3 (nudix hydrolase 3)
- NUDT4 (nudix hydrolase 4)
- PARP14 (poly(ADP-ribose) polymerase family member 14)
- PDE2A (phosphodiesterase 2A)
- PDE4A (phosphodiesterase 4A)
- PDE4B (phosphodiesterase 4B)
- PDE4C (phosphodiesterase 4C)
- PDE4D (phosphodiesterase 4D)
- PDE5A (phosphodiesterase 5A)
- PDE8A (phosphodiesterase 8A)
- PDE8B (phosphodiesterase 8B)
- PDE9A (phosphodiesterase 9A)
- PFKL (phosphofructokinase, liver type)
- PFKM (phosphofructokinase, muscle)
- PFKP (phosphofructokinase, platelet)
- PGAM1 (phosphoglycerate mutase 1)
- PGAM2 (phosphoglycerate mutase 2)
- PGK1 (phosphoglycerate kinase 1)
- PGK2 (phosphoglycerate kinase 2)
- PKLR (pyruvate kinase L/R)
- PKM (pyruvate kinase M1/2)
- PNP (purine nucleoside phosphorylase)
- SAMHD1 (SAM and HD domain containing deoxynucleoside triphosphate triphosphohydrolase 1)
- SARM1 (sterile alpha and TIR motif containing 1)
- TPI1 (triosephosphate isomerase 1)
- UCP2 (uncoupling protein 2)
- URAD (ureidoimidazoline (2-oxo-4-hydroxy-4-carboxy-5-) decarboxylase)
- VCP (valosin containing protein)
- XDH (xanthine dehydrogenase)
